ZNF564 (zinc finger protein 564)
Homo sapiens, ChEA3 tissue library, urinary

Content: genes co-expressed with the factor in samples of this tissue

Co-expressed genes (300):
POLR1HASP, SETMAR, MTERF1, AC002429.5, ZNF611, DTWD1, SUGT1, MLYCD, TPTEP1, RP11-252A24.2, ZNF717, ZNF808, NBPF1, CTD-2554C21.2, RP11-504P24.3, ULK4, FBXL13, ZNF816, ZNF154, SMIM8, LINC00680, USP3, ZNF813, CC2D2B, MCPH1,
VDAC1P8, RP5-1021I20.4, INSL6, RP11-381O7.3, RP11-1023L17.1, ZNF518A, ZNF280D, HLA-L, RP11-453N18.1, AC068279.3, RP11-646I6.3, RP11-33B1.1, SKINT1L, ZC3H6, GANC, ADAM20, RP11-568K15.1, ZNF44, KIF28P, CACNB2, TAOK1, PFN1P2, GHRL, FAM231D, METTL15,
ZNF525, ZNF28, AC006116.20, GUCY2C, KCNJ13, ZNF761, FBXO24, LRRC37BP1, RP5-1063M23.3, ZNF718, NKAPP1, DIP2C-AS1, KIAA1614, LIMD1, TULP4, SPDYE5, RP3-449O17.1, TMEM260, WDR89, ZNF345, AC007875.2, TANGO6, ERVFRD-1, PARGP1, TTC6,
UHRF2P1, TRMT44, BMS1P2, SPDYE1, AC093642.5, RP1-283E3.4, CSNK1G1, ACYP2, RP11-43F13.1, SUGT1P3, ZNF141, AC007326.1, KIF27, ZNF790, NBPF3, LINC01347, ZNF442, NUTM2B, ZNF441, ZNF571, GTF2IP7, DET1, PLGLB1, SSUH2, SPATA17,
RCAN3, FDPSP7, RP11-353N4.5, RP11-705C15.2, GTF2IP12, DUSP19, ZNF19, DISC1, RP11-184J23.2, ALG1L2, ZNF140, DIS3L2, TIMM23B, ACOT11, FAM227B, WHAMMP3, PGGT1B, SNX18P3, SYT16, LINC00431, CCDC32, AMN1, BMS1P17, RP11-849H4.2, CTB-20D2.1,
CATSPERB, XX-CR54.1, PKD2L2, RP11-345P4.6, BEAN1, IQCH, DLEU1, SDHAP1, STPG4, NAALADL2, LONP2, ZC3H12B, RP11-295P9.13, ZFP90, RP11-495P10.10, HAPSTR1, HMGN2P46, CROCCP3, GPATCH2L, ZNF493, CTD-2331H12.8, TIRAP, CHRNB2, ZNF137P, TAS2R12P,
CTD-2311M21.2, OR5E1P, CCDC180, OR2C3, ZNF596, TPTE2P5, ADAM20P1, SLC71A3P, UBE2Q2P1, PTPRVP, NFATC3, RP13-726E6.2, AC005154.7, MRPS31P5, SLC35F4, MLIP, ZNF736, HMGN2P35, RP5-1173I20.1, ZNF605, KRTAP5-11, AF011889.5, RAB40A, SEC22B, ZNF699,
ZNF573, RP11-15H20.8, LMNTD1, B4GALNT2, ZNF839, RP11-726G1.1, NT5C1B, FAM47E, DMAC2L, FBXO25, RP11-113D6.10, RP11-815J4.6, LRRC37B, CFAP44, RFX4, SPDYE15, TIGD1, ANKRD20A5P, AC097374.2, PUS7L, BX004987.1, ADAT1, RRN3P3, GUSBP1, RP11-680E19.1,
JRK, HEATR4, ZNF124, CREB1, MCTP2, ZNF417, CH17-472G23.2, ZNF470, PDXDC2P, IGFL4, ZNF321P, RP11-15B24.5, TPM3P9, NOTCH2NLA, AC012501.3, SYNJ2BP, SIGLEC8, CARD14, UBXN8, RPL23AP34, CEP164P1, RP11-507M3.1, RP11-496H1.1, SIRT5, GOLM2,
ZNF555, CTC-527H23.1, ZNF254, ZNF708, IRAG2, RP11-697N18.3, ZNF846, ZNF765, ABCA9, TEX9, SHISAL2A, TAF1, PFN1P8, CA5B, RPL7P52, PDPK2P, ARMCX4, RRN3P1, AC129778.2, ZNF701, ADAM32, TAB3, ZNF778, ZNF600, ZNF702P,
CYP4F29P, ERMAP, ADAMTS7P4, FAM153B, IFT38, SEC16B, RP11-9J18.1, RP11-6B6.3, SMG1P6, CHFR, NBPF12, ADAD2, OR10AB1P, TPTE2P2, ESR2, SRD5A2, ZNF550, LINC00674, RP11-69H7.2, SLC19A3, PGAM1P5, PGA4, CD99P1, CECR7, PLEKHM3,
RP11-206L10.8, SENP8, PFN1P4, PPP2R2D, RP11-551L14.4, BMS1P3, BMS1P4, TPH2, PRSS51, GPR37L1, RP11-477J21.2, GARNL3, DNM1P51, OR2A9P, ZPR1P1, ZNF37A, NUTM2D, GPR79P, RRN3P2, RCL1, ZNF480, RSU1P2, MISFA, TMEM231, RP4-777O23.3
